Organism: Mus musculus
Source: ChIP-Atlas target genes
Method: ChIP-seq peaks within 1 kb of the transcription start site, averaged over public experiments; at most 1,000 genes are listed

Genes ranked by mean peak score (1000):
Pate1 Gm13285 Dynlt2a2 Dynlt2a3 Zfat Tcte3 Ermardl1 Ermardl2 Gm13290 Gm13289 Fgr H3c15 H3c14 Gm13287 Tinagl1 Bcl2l11 Tex14 H4f16 Asmt Gm13275 Nfkbia Klf10 Gucy2g Eapp Ifi203
Rdm1 H3c13 H2bc18 Tnfrsf12a Ndrg1 Tnc Atad2 Gm13272 Rps29 Gm13279 Gm13278 Mndal Ctnnb1 Cd47 Osmr Sspn Slc39a13 Ctcf Trib1 Zfp623 Hes1 Chrac1 Nedd4 Klf3 Cyrib
Xtbd1 S100a10 Il6ra Rapgef3 Gga1 Hjurp A730008H23Rik Tspan4 Trmt2a Ranbp1 Zfp341 Frg2f1 Foxj3 Cyp1b1 H2ac19 H2ac18 Raph1 Ermard Slco2a1 Septin11 Dph5 Bhlhe40 Scn5a Mmaa Col12a1
Cav2 Sde2 Cebpb Qtman H4c14 Atp13a4 Stag1 Tbl1xr1 Lcn2 Prss22 Sptan1 Hspe1 Hspd1 Ago2 Hyls1 Pet117 Kat14 Wdsub1 Rbpj Tomm22 Ifi204 Eps15 Asap1 Fam227b Dtwd1
Socs3 Igf2bp2 Rbl1 Cmpk2 Phf10 Tagln2 Rcbtb1 Prkab2 Ltbr Ankrd40 Cltc Gm13276 Nsfl1c Bcl6 Gm4861 Ube2q1 Socs2 Dab2 Uspl1 Tnfaip3 Phf20l1 Mideas Sdc4 Dut Eno1
Kmt2a H1f2 Tirap H1f0 Polr2a Nfib Ube2j2 Rara Notch2 Micall1 Rnf139 Phlda1 Cd63 H1f4 Lrrc8a Aven Or10aa1 Grcc10 Gtf3c6 Msantd2 Atxn2l Epc2 Skil Nfkbiz Gm13288
Socs5 Eif4a1 Zcwpw2 Azi2 Dclre1b Ap4b1 Irf2bpl Ptgs2 Dffb Cep104 Trp53rkb Mtmr2 Zfp119a Fas Spred1 Pparg Kctd11 Tpk1 Syncrip Dr1 Dlx4 Jak2 Ulk2 Trpm3 Ncbp2
Adrm1 Ncbp2as2 Stx16 Garin1b Abhd10 Tsku Mtg1 Sec24b H4c8 Alad Usp3 Ski Bhlhe41 Ap1g1 Eya1 Bcl9l Crebzf Sav1 H2bc4 H2ac6 Smim14 H4c18 Errfi1 Zc3h6 Poldip3
Tfdp2 Srpra Foxred1 Rps20 Plod2 Zfp148 Osbpl9 St3gal4 Rai14 Hdgf Dpp9 Cblb Calm1 Bcl3 Rgl2 Lrrc58 Vti1b Psmd3 Ssrp1 Ptms Ets1 Stk38l Rnf220 Mob4 Src
Pofut1 Plagl2 Rpia Gorasp2 Rbm15b Cnot10 Tigit Mrpl30 Mitd1 Nol12 Spen Cdc42bpb Rbck1 Fblim1 Gmeb2 Klhl9 Bmpr1a Bmal1 Acvr2b Usp4 Pik3r1 Myo5a Dhx30 Ctnna1 Mtmr14
H4c9 Tob1 Tfrc Sfi1 Slbp Pip4p2 Msl1 Nfe2l2 Cdc42ep1 Nras Epn1 Ark2n Mylk3 Klf4 Cep63 Anapc13 Mtbp Mrpl13 Esyt2 Hsp90aa1 Samd1 Ext1 Eif2s1 Atp6v1d Dhrs13
H2bc6 Zfp36l1 Gm20346 Endod1 Cobll1 Actr3 Pdss1 Pcif1 H4c11 Slc30a4 Scap Nr1d1 Atf3 Zcchc14 Nrf1 Echdc3 Uchl5 Spsb4 Ro60 Irf1 Ep400 Aaas Shld2 Glud1 Arf6
Sgk2 Pnrc1 Phospho1 Klf11 Galnt15 Galnt9 Zfp282 Nfat5 Marchf7 Jdp2 Ccdc88a Ahnak Trim65 Flot1 Aplp2 Map4 Ibsp Foxd4 Arl4c Zfand3 Secisbp2 Clcf1 Taf4 Rab33b Odc1
Nol4l Eps8 Dcaf10 Btbd8 Lamp1 Klhdc8b Faf1 Ccdc71 Ube2n Tomm20 Shb Ddx59 Hif1a Rpl29 Mapkapk5 Kifc1 Tcf12 H3c6 Get4 Zc3h18 Tpm1 Mterf1b Calm2 Urgcp Phldb2
Gpat3 Eif4g1 Ap5s1 Zfp217 Stam2 Ptma Opa1 Med13l Kat6a H3c7 H2bc21 H2ac21 H2ac20 Dnajb6 Cxcl5 Tle6 Socs1 Dgcr8 Atxn7l2 Trp53rka Pam Lpar2 Kras Gpd2 Gjb4
Wbp4 Ppp1r12a Elf1 Adprh Tlk2 Tgfa Tet3 Tbl1x Polg Atxn2 Vamp4 Lnpep Sack1a Ythdf2 Dlst Chordc1 Plscr4 Tes Tatdn2 Insr Gprin3 Dnajc11 Tatdn1 Repin1 Nfe2
Ndufb9 Trappc9 Sod1 Rapgef1 Ppip5k2 Otud7b Nr4a2 Kbtbd2 Irf2 Gin1 Ten1 Suz12 Rfx7 Phf13 Eif2b5 Acox1 Ndufs7 Memo1 Gfra1 Fer Atxn7l3 Zyx Spry2 Dmp1 Ackr3
Mtss1 Hmgn2 Hemk1 Ccny Washc1 Polr3e Lrtm2 Inpp5e Inf2 Cox7a2 Mageb3 Klhl33 Ctdspl2 Tmem179b Esco1 Zfp335 Zfand5 Rras2 Yeats2 Gmfb Gata3 Galnt2 Tcta Rhoa Lpp
Igf1r Alcam Txnrd2 Pwwp2b Gsta13 Fam168b Comt Nme1 Lgals1 Gm51573 Cxcl1 Csf1 Sfr1 S100a3 Map3k7 Zfp91 Lpxn Lmna Itpk1 Itga5 Gpr39 Prmt2ip Slc15a4 H2bc24 H2bc23
H2ac24 H2ac23 Fam76b Eif4h Cep57 Antxr2 Stambpl1 Picalm Gss Faap20 Ddx20 Cpsf1 Utp3 Slc44a1 Nppb Gas7 Depdc5 Cd276 Cc2d1b Bnip3 Rxra Rin1 Itgb3bp H3c10 Fus
Etv1 Efcab7 Casc3 Slc25a36 Map4k5 Gtf2a1 Atl1 Ubl3 Ptges3 Ppp3cb Pmp22 Pkn3 Keap1 Hspa8 Gpc1 Cd44 Stk24 Mterf1a Rbm39 Ppp1r2 Dtnb Yap1 Rev1 Pak2 Ncoa5
Mnat1 Kansl3 Arhgap42 Rock2 Plekhg5 Pgap2 Nup98 Dpy19l4 Rasa3 Eci1 Ubr5 Ttc32 Tgm2 Tada1 Tab1 Sp3 Fndc3b Eid1 Dynll2 Atp2b1 Zfp560 Trex1 Slc9a9 Ran Ints14
Hmgxb4 H4c12 Ggnbp2 Egln2 Ctbp1 Cnn3 Cdk5rap1 Spata1 Serpine1 Plec Mvd Mrpl12 Maz Lrrc8b Gpn3 Gng5 Fam216a Erlin2 Aff4 Yy1 Srxn1 F3 Ddit3 Ccnl1 Zranb2
Tfb2m Prkdc Rmp64 Mcm4 H3f3a Dcp1a Cnst Ccdc15 Zfp273 Vasp Trib2 Tmem230 Slc7a6 Nudt15 Nabp1 Lpin2 Hmgb1 Tbrg1 Scd2 Nudt3 Mrpl23 Il33 Fchsd2 Coq9 Ciapin1
Atp5mj Aldh3a1 Zbtb40 Snx13 Sephs1 Sema3b Rdh14 Nhs Mrps18c Lmnb1 Iqank1 Helq Hdlbp Sack1h Dtwd2 Ciz1 Asah1 Stat3 Pcyt1a Mat2a Ints10 Homer3 Gars1 Clca4b Zmym5
Tusc2 Spty2d1 Rnf13 Rfc4 Oga Mrps33 Loxl4 Kctd15 H1f3 Ddx18 Cdk5r1 Ube2k Tsc22d1 Smad3 Rif1 Pfkfb3 Ndufab1 Gtf2a2 Eef1a1 Zfp143 Zcchc3 Spop Sh3glb1 Rflnb Pigq
Pabpc1 Herpud2 Hectd2 H2bc14 Dcaf5 Agap1 Aebp1 6820408C15Rik Wipf2 Tmem126a Plscr1 Frmd6 Ccz1 Akirin1 Actb Sestd1 Plekha2 Pcbp1 Meaf6 Mcoln1 Coa8 Bag5 Alyref2 Aldh3a2 Akt2
Yars1 Txlnb Trp53inp1 Slc22a15 S100pbp N4bp3 Kiz Isy1 Haspin Eif1b Ccdc85c Zswim6 Tmem42 Tdp1 Prps1l3 Nrip1 Mipol1 Kcnip3 Fmnl2 Fbxw2 Eif1ad Efcab11 Banf1 Zfp707 Zfp609
Ube2z Ube2g2 Scarf2 Ifi211 Hps5 Gtf2h1 Dnajc16 C2cd5 Bcl7b 1110002E22Rik Zhx3 Ube2v1 Tti1 Traip Rprd1b Rfx1 Nfatc2 Lpgat1 Fam110a Dusp1 Dgkh Cct4 Snx7 Smad2 Rrp8
Pnp Nek9 Ilk Gm14137 Gabpb2 Eeig2 Dgkz Aurkaip1 Abi2 Unc5b Trmu Rnf7 Pds5a Palb2 Lemd2 Hal Gsr Gpr35 Fbxo11 Dctn5 Chka Bloc1s6 BC004004 Arhgef2 Usf3
Tm9sf3 Stk35 Sntb2 Rufy3 Ppp1r26 Pcbp2 Kpnb1 Ikzf5 Grik3 Arih1 Anapc11 Alyref Agpat2 Adgrl1 Acadsb Yipf2 Timm29 Thap7 Met Marchf8 H2bc22 H2ac22 Fkbp1a Cmtm7 Akap13
A430005L14Rik Xxylt1 Trap1 Snx5 Sik1 Prdm15 Mgme1 Kdm3a Itga6 Idh1 Gabpb1 Fads2 Dvl1 Cln3 Cdc73 Ccdc107 Apobr Xrn2 Vasn Prrc2b Mcm7 Kmt2c Htra2 Cmtm5 Birc6
Ap4m1 Znrf1 Trak1 Tmem248 Tcea1 St3gal5 Rpl10a Rnf214 Rap1b Rabep2 Ppm1a Pcsk7 Med6 Med4 Mdm2 Hdac1 H3c3 Galc Dennd4b Creb5 Carm1 Bcl7c Asap2 Unkl Tomt
Tbc1d5 Rybp Rad54l2 Pdxp Lamtor1 Hr Atp9a Ampd3 Polr1has Polr1h Vwa8 Trps1 Tbk1 Synrg Srsf6 S100a4 Rragc Pygo2 Pdia3 Malsu1 Jund Herc2 H3c11 Eno2 Catsper2
Bcl2l1 Ankrd50 Acadl Txndc5 Snx18 Prkaa1 Pold3 Pard3 Osbpl10 Kansl1l Inafm2 Epb41l1 Cherp Atf1 Zfp395 Wsb2 Vps26c Tinf2 Serbp1 Rgs19 Ppp1ccb Ppp1cc Ppia Mtf2 Mllt10
Lrp10 Ldlrad3 Katnal1 Hacd4 Etnk1 Donson Amotl2 Zfp69 Vmp1 Usp19 Tcp11l1 Sema6d Rhno1 Ptrh2 Phldb1 Pan3 Osbpl5 Hnrnpa3 H4c17 H2bc12 H2ac12 Foxm1 Fam91a1 Caprin1 Zfp280d
Zfp1 Zbtb9 Tra2b Tmppe Tmem242 Srsf10 Spcs1 Sgms1 Prdm10 Pla1a Phip Niban2 Mapre1 Gpr27 Glt8d1 Cish Cdc25b Hapstr1 Ube2g1 Tbc1d9b St3gal1 Setd5 Rpf1 Rbks Ptpn23
Nyap1 Neurl2 H3c2 Fbxl15 Dock5 Dlg1 Ctsa Cpsf4l Cipc Babam2 Asxl1 Ube2d3 Tlk1 Tex2 Susd6 Ppig Pex12 Leo1 Ice2 Gne Galnt10 Ei24 Ddx17 Arih2 Adcy7
Ywhaz Ubxn1 Tram2 Slc6a6 Scaf11 Ppp2cb Plcb4 Mov10 Mettl25 Ly6g2 Kdm8 Kctd5 Enpp4 Dock7 Ccno Ccdc59 Xpo4 Trp53bp2 Tgfb1 Smad6 Slc25a32 Senp5 Secisbp2l Rmi1 Pim3
Mrps26 Lekr1 Kmt2b Igsf11 Hnrnpk Gtpbp6 Fam3c Dcaf13 Calm3 Zzz3 Zfp292 Wdr53 Tti2 Traf2 Thrap3 Tgif1 Slc41a2 Sec61a1 Rraga Rpl5 Rnf168 Polr3a Nipbl Klhl2 Klhdc2

Factor: Arid5a (AT-rich interaction domain 5A)
